# GO0003143 embryonic heart tube morphogenesis

Organism: Rattus norvegicus
Source: miEAA, miRWalk GO mature

microRNAs (7):
- rno-miR-382-5p
- rno-miR-130a-3p
- rno-miR-30a-5p
- rno-miR-30c-5p
- rno-miR-30e-5p
- rno-miR-30b-5p
- rno-miR-290
